# GDE1

Organism: Homo sapiens
Source: miEAA, NPInter mature

microRNAs (41):
- hsa-miR-100-3p
- hsa-miR-100-5p
- hsa-miR-101-3p
- hsa-miR-10b-3p
- hsa-miR-1287-5p
- hsa-miR-140-3p
- hsa-miR-147b-3p
- hsa-miR-155-3p
- hsa-miR-181c-3p
- hsa-miR-1909-3p
- hsa-miR-1914-3p
- hsa-miR-193a-3p
- hsa-miR-1976
- hsa-miR-199a-3p
- hsa-miR-199b-3p
- hsa-miR-210-3p
- hsa-miR-217-5p
- hsa-miR-218-1-3p
- hsa-miR-26b-3p
- hsa-miR-3126-3p
- hsa-miR-3164
- hsa-miR-3176
- hsa-miR-3189-3p
- hsa-miR-371a-3p
- hsa-miR-378a-3p
- hsa-miR-378a-5p
- hsa-miR-378b
- hsa-miR-378c
- hsa-miR-4276
- hsa-miR-4283
- hsa-miR-4304
- hsa-miR-486-3p
- hsa-miR-493-5p
- hsa-miR-548g-3p
- hsa-miR-555
- hsa-miR-586
- hsa-miR-615-3p
- hsa-miR-637
- hsa-miR-643
- hsa-miR-744-3p
- hsa-miR-760
